Anaeromyxobacter sp. K: curated Gene Ontology annotations
Source: UniProt-GOA
Evidence codes: ISS sequence or structural similarity

L-tryptophan catabolic process (biological process, GO:0006569)
- kynA (Tryptophan 2,3-dioxygenase): involved in, ISS

L-tryptophan 2,3-dioxygenase activity (molecular function, GO:0004833)
- kynA: enables, ISS

heme binding (molecular function, GO:0020037)
- kynA: enables, ISS
